Relations of Homo sapiens PGA4 in curated interaction databases, through Pathway Commons

PGA4 interacts with AMIGO1 (IntAct/BioGRID) [PMID 32296183]; C16orf92 (IntAct/BioGRID) [PMID 32296183]; CD74 (IntAct/BioGRID) [PMID 32296183]; FNDC9 (IntAct/BioGRID) [PMID 32296183]; HHLA2 (IntAct/BioGRID) [PMID 32296183]; NTNG1 (BioGRID) [PMID 33961781]; PGA5 (BIND) [PMID 7663352]; PVR (IntAct/BioGRID) [PMID 32296183]; SPAG4 (IntAct/BioGRID) [PMID 32296183]; STOM (IntAct/BioGRID) [PMID 32296183]; TMEM106C (IntAct/BioGRID) [PMID 32296183].